Organism: Homo sapiens
Source: Rat Genome Database disease ontology annotations
Evidence codes: IAGP association of genotype and phenotype

Genes annotated directly (1):
- ALK (ALK receptor tyrosine kinase): IAGP from ClinVar PMID:18923523

Disease: nodular ganglioneuroblastoma
Identifier: DOID:5193
Parent terms: is a ganglioneuroblastoma
